Organism: Homo sapiens
Source: ChEA3 tissue library, cervix
Content: genes co-expressed with the factor in samples of this tissue

Co-expressed genes (300):
ENPP1, TBR1, KCNMB4, FBXL17, AC005086.2, PAK5, TCEANC, ZNF333, LLNLF-187D8.1, EMCN, ARHGAP44, GCM1, ITGAD, AC008686.1, ZNF385D, PPIL6, CD3G, RPS2P45, CTD-2062F14.2, GLDN, GRIA4, ADRB1, RPS3AP46, NIFKP4, SPATA4,
AC091493.1, SERAC1, RP11-350G24.2, RP11-788M5.3, CDKL1, HMGN1P16, PPARA, MYADML, LRRC4C, SLC25A48, DNAJB5P1, RP11-638L3.4, HABP2, RNF5P1, ADAMTS18, SLC26A4, CT45A9, ATP5MC2P4, BCLAF1P2, CT45A8, OR2A2, PDE11A, ZNF683, CELF5, KRT18P36,
MIR9-1HG, RP1-203P18.1, IRX2, RP5-928E24.4, FOXJ1, GPR35, TRIM67, CBX3P9, ZNF66, KLHDC1, GAPDHP68, DCLRE1C, RPSAP6, ABC7-42418200C9.1, GLRA1, OPRK1, RP11-475E11.9, CACNA1D, PDILT, DOK2, RP11-1021N1.1, CACNA1E, MYO3B, PAX5, USF1,
MTX1LP, TPI1P1, HTATSF1P1, AC083899.1, HMGB3P24, UBTFL11, ZNF286B, NOVA1, RP11-820K3.2, USP27X, ZNF483, DPP6, IL1RAPL1, RP11-325O24.5, KLK2, SHANK1, RP4-569D19.5, CPEB1, ASPRV1, ELAVL3, BTBD7P1, GPM6B, PPIAL4G, GDF5, RPL7AP66,
RP11-266L9.1, ZNF284, F8A2, SIX3, GNG3, ANKS4B, GNRHR2P1, MS4A10, GPLD1, LMO3, ICA1L, SARDH, PSG2, RP11-362F19.2, LRRC37A, SRGAP2B, CDH7, POU2F3, RIPPLY3, ZNF792, GNPTAB, CEBPZOS, CTD-2521M24.13, ABC13-48559800H2.1, RP11-29H23.5,
IPO8P1, RP1-34L19.1, RND2, AC074141.3, KB-1980E6.2, RHD, FAM124A, ZC2HC1C, RP11-154D6.2, ZBTB20, CNGB1, RND1, NUDT4B, NUDT4P2, ADAM5, CTD-3105H18.18, MIGA1, CACNA1A, HMGN1P14, ASGR1, KCNT1, BROX, RAB12, AFMID, FOXB1,
FAM76A, POPDC2, CTD-2165H16.3, SHROOM1, FKBP9P1, AMER3, RP11-483G21.3, KLK7, MSX1, DAW1, ITPRIPL1, RP11-717K11.2, MED15P9, FAM234B, U2AF1L4, KLHL30, LRRC19, AC002310.17, LYPD4, ZSWIM1, SLC35G5, STK31, SYCP3, FAM110D, RP11-288C17.1,
CALHM1, EMX2, BAG4, SLITRK4, RP5-994D16.11, CT55, NOVA2, C9orf78, SCRG1, NEUROD1, HNF1B, SHOX, CELF4, MOGAT3, ZNF688, SYCE1L, CEP41, SCUBE1, RP11-451G4.2, SLC22A2, DAPL1, SLC25A42, TLCD2, BTN3A2, MS4A4E,
SLC36A3, FAM149A, RP11-24B13.2, NKX3-1, NTNG2, SLC15A1, AC004386.4, GBP1P1, CCL26, CCNDBP1, ZNF570, CNR2, FILIP1, FGF8, CTC1, ZSCAN4, RP11-484L7.1, TRIM72, KLHL34, MEMO1, SLC60A2P1, ZNF578, ALG14, SPMIP5, ANKRD13D,
PMF1-BGLAP, RP11-345J4.3, PPM1N, ANK3, PIGX, CDC42SE1, CNDP1, RP11-349N19.2, AC013470.6, ATP8A2, AP1M1, MIXL1, DPF3, AC000367.1, RIMKLBP1, TSPOAP1, KBTBD7, MDGA2, COMP, RBM43, UBE2D4, LIN52, AICDA, RBM20, RBM23,
PCDHGB6, HNF4A, TRPM8, WBP2NL, PCNX2, PRR15L, SFI1, AC006509.7, MAST3, EFR3B, SLC41A2, MUC17, ADCY9, CNKSR2, MMACHC, RP11-628J14.1, GDPGP1, STAG2, GSDMA, SLC4A1, NGEF, NEK5, SUMO4, RNF122, RP11-77H9.1,
SH3GL3, FAM184B, ODAD3, LRRC74B, ICAM2, DR1, EIF4BP7, RP11-354K4.1, KLLN, AGBL2, RSRC1, RBFOX3, DHRS1, RSPH10B2, C16orf54, ZNF514, PRCP, GFAP, GSG1L, CD180, KIN, MORN3, SLC29A4, UNGP1, CRB1

Transcription factor: FOXP2 (forkhead box P2)
